# PMC9361522-13059 2022 2732 MOESM4 ESM.xlsx-Down-regulated genes-GeneName

Organism: Homo sapiens
Source: Enrichr library Rummagene signatures
Set type: gene sets mined from supplementary tables of open-access papers
Resource: https://rummagene.com/

Labelled down (340):
ABCB1, ACP2, ADAT3, ADI1, AGFG2, ALG1, ALG1L2, ALG8, AMH, AMIGO3, ANKEF1, ANKRD52, ANTXR1, AP5M1, ARHGAP27, ARMC5, ASF1B, ASPNAT, ATAD3A, ATAD3B, ATAD3C, ATG2A, ATP6V0C, ATP6V0D1, B3GALT6,
B3GALT9, BCAR1, BCDIN3D, BCL6B, BCLAF1, BEND3, CABLES1, CBX6, CCDC86, CCNF, CDC42EP2, CERK, CHAC2, CHAMP1, CHTF8, CITED1, CLP1, CLPTM1, CLUH, CMTR2, CRELD2, CSH1, CSH2, CSHL1, CSTB,
CTNS, CUL3, CYB561A3, CYB561D2, CYREN, DDX28, DERPC, DHCR24, DHRS4, DHRS4L1, DHRS4L2, DHX34, DHX37, DNAJA1, DNAJC30, DOCK8, DOHH, DOK3, DOLK, DPH2, DSEL, EGLN3, EIF2B1, EIF5, EPHX1,
EPOP, ESPNL, FADD, FADS2, FAM174C, FAM217B, FAM222A, FAM53C, FANCF, FARSA, FBXL18, FEN1, FKRP, FRMD8, FRMD8P1, FUS, FZD9, GAL, GATA4, GBA1, GBE1, GCA, GDPGP1, GEMIN4, GH1,
GH2, GINS1, GNA11, GPR75, GRPEL1, GRWD1, GSPT2, H1-3, H2AC12, H2AC4, H2AC8, H2BC18, H3C13, H3C14, H3C15, H4C1, H4C11, H4C12, H4C13, H4C14, H4C15, H4C16, H4C2, H4C3, H4C4,
H4C5, H4C6, H4C8, H4C9, HDX, HEXIM1, HNRNPAB, HNRNPM, HOMEZ, HPS6, HSPA1A, HSPA1B, HSPA2, HSPH1, IGFBPL1, INTS5, JAKMIP2, KCNC3, KIAA1217, L3HYPDH, LANCL2, LCMT2, LGR5, LLPH, LPCAT1,
LRPPRC, MAEA, MAGEB1, MAGEB2, MAGEB4, MAP2K3, MAP2K6, MAP3K11, MAPK1IP1L, MAPK7, MAT2A, MAX, MEPCE, METTL1, MFSD12, MFSD2A, MGST1, MMACHC, MOCS3, MON1A, MPDU1, MPP2, MRM1, MSRB1, MT-ATP6,
MT-ATP8, MT-CO1, MT-CO2, MT-CO3, MT-CYB, MT-ND1, MT-ND2, MT-ND3, MT-ND4, MT-ND4L, MT-ND5, MT-ND6, MT1X, MT2A, NACC1, NACC2, NAGPA, NAP1L3, NAT1, NAT2, NCDN, NCOA5, NEB, NHERF1, NOL6,
NOL9, NPTX1, NPTX2, NR6A1, NRXN1, NSUN2, NT5DC2, NUTM2A, NUTM2B, NUTM2D, NUTM2E, NUTM2F, NUTM2G, NXF1, OPA3, OVCA2, PCDH20, PCDHGC3, PCF11, PCYT2, PDE3B, PHF23, PIGM, PIGW, POLR1G,
POLR2L, POLR3H, POP7, PPIF, PPP1R10, PPP1R3F, PRKAR1B, PRR22, PSME3, PUS1, PYCR3, RBM14, RBM14-RBM4, RBM38, REEP4, RIOX1, RIPK1, RPP25, RPUSD1, RPUSD2, RRP15, SCO2, SEPHS2, SF3B4, SFPQ,
SH2D4A, SH3BP5L, SKIDA1, SLC10A4, SLC16A13, SLC1A3, SLC25A13, SLC25A44, SLC27A4, SLC2A1, SLC2A6, SLC35A4, SLC35C1, SLC35E3, SLC35G1, SLC38A10, SLC38A12, SLC45A4, SLC61A1, SLC9A2, SNAPC4, SNCA, SNRNP25, SPATA2, SREBF1,
SRF, SRM, SRRT, SRSF1, SRSF2, SRSF5, SRSF6, SRSF8, SWSAP1, TAOK2, TBC1D13, TDG, TFDP1, TFDP3, TFRC, TLCD1, TM2D2, TMEM102, TMEM168, TMEM185B, TMEM201, TMEM250, TNFRSF10A, TNFRSF10B, TNFRSF10C,
TNFRSF10D, TNRC6A, TPCN2, TRA2A, TRA2B, TRAK2, TRAM2, TRMO, TRMU, TST, TTLL12, TTPAL, TUBB4B, UBXN8, UFSP1, UTP20, UTP3, VMA12, VPS18, WDR4, WDR77, WDR81, YWHAG, ZBTB7A, ZBTB9,
ZC3H4, ZC3HAV1, ZC3HAV1L, ZDHHC16, ZMPSTE24, ZNF267, ZNF511, ZNF512B, ZNF551, ZNF780A, ZNF780B, ZNF804A, ZNF836, ZNF841, ZSCAN25

Study: PMC9361522
